# signal recognition particle

Organism: Candida parapsilosis CDC317
Source: Gene Ontology annotations
Aspect: cellular component
Evidence codes: IEA electronic annotation

A complex of protein and RNA which facilitates translocation of proteins across membranes.

Genes annotated directly: part of, IEA (5):
CPAR2_108290 CPAR2_601980 SEC65 SRP54 CPAR2_101840

Identifier: GO:0048500
Parent terms: is a ribonucleoprotein complex; part of cytoplasm
